Organism: Homo sapiens
Source: miEAA, miRWalk GO mature

microRNAs (21):
- hsa-let-7b-5p
- hsa-miR-128-3p
- hsa-miR-124-3p
- hsa-miR-92a-3p
- hsa-let-7f-5p
- hsa-miR-20a-5p
- hsa-miR-155-5p
- hsa-miR-27a-3p
- hsa-miR-186-5p
- hsa-miR-148b-3p
- hsa-miR-34a-5p
- hsa-miR-497-5p
- hsa-miR-215-5p
- hsa-miR-98-5p
- hsa-miR-192-5p
- hsa-miR-7-5p
- hsa-miR-100-5p
- hsa-miR-9-5p
- hsa-miR-145-5p
- hsa-miR-193b-3p
- hsa-let-7a-5p

microRNA set: GO0006081 cellular aldehyde metabolic process
